microRNA family: miR-224-5p
Species: Homo sapiens
Database: TargetScan Human 7.2
Method: predicted from conserved seed matches in 3' UTRs; 8mer sites are usually the strongest, then 7mer-m8 and 7mer-A1

Predicted targets whose best site is 7mer-a1 (51):
- NFE2L3 (NFE2 like bZIP transcription factor 3)
- WTIP (WT1 interacting protein)
- MAFF (MAF bZIP transcription factor F)
- OPCML (opioid binding protein/cell adhesion molecule like)
- HMGA2-AS1 (HMGA2 antisense RNA 1)
- ATP11A (ATPase phospholipid transporting 11A)
- MARCKS (myristoylated alanine rich protein kinase C substrate)
- MGST3 (microsomal glutathione S-transferase 3)
- TSLIG2 (tRNA splicing ligase complex subunit 2)
- KPNA4 (karyopherin subunit alpha 4)
- ARFGEF3 (ARFGEF family member 3)
- EPHA2 (EPH receptor A2)
- HNRNPF (heterogeneous nuclear ribonucleoprotein F)
- ATG13 (autophagy related 13)
- ANGPT2 (angiopoietin 2)
- PCNX1 (pecanex 1)
- HCN1 (hyperpolarization activated cyclic nucleotide gated potassium channel 1)
- RPRD1A (regulation of nuclear pre-mRNA domain containing 1A)
- TMEM108 (transmembrane protein 108)
- HNRNPC (heterogeneous nuclear ribonucleoprotein C)
- KIAA0087 (KIAA0087 lncRNA)
- SHC3 (SHC adaptor protein 3)
- SF1 (splicing factor 1)
- ACIN1 (apoptotic chromatin condensation inducer 1)
- RPS6KA3 (ribosomal protein S6 kinase A3)
- ANKRD52 (ankyrin repeat domain 52)
- CEP85L (centrosomal protein 85L)
- CEP63 (centrosomal protein 63)
- PPIP5K2 (diphosphoinositol pentakisphosphate kinase 2)
- LSM5 (LSM5 homolog, U6 small nuclear RNA and mRNA degradation associated)
- ABCC1 (ATP binding cassette subfamily C member 1 (ABCC1 blood group))
- DOT1L (DOT1 like histone lysine methyltransferase)
- APOOL (apolipoprotein O like)
- CHST3 (carbohydrate sulfotransferase 3)
- STAU2 (staufen double-stranded RNA binding protein 2)
- MAGI3 (membrane associated guanylate kinase, WW and PDZ domain containing 3)
- PTEN (phosphatase and tensin homolog)
- TOR1AIP2 (torsin 1A interacting protein 2)
- UBE2G1 (ubiquitin conjugating enzyme E2 G1)
- GRIN2B (glutamate ionotropic receptor NMDA type subunit 2B)
- CRKL (CRK like proto-oncogene, adaptor protein)
- EIF5 (eukaryotic translation initiation factor 5)
- WWC3 (WWC family member 3)
- GID4 (GID complex subunit 4 homolog)
- ABHD10 (abhydrolase domain containing 10, depalmitoylase)
- ZSCAN29 (zinc finger and SCAN domain containing 29)
- PCGF5 (polycomb group ring finger 5)
- CYFIP1 (cytoplasmic FMR1 interacting protein 1)
- PSMC6 (proteasome 26S subunit, ATPase 6)
- SOCS5 (suppressor of cytokine signaling 5)
- RAB10 (RAB10, member RAS oncogene family)

Predicted targets whose best site is 7mer-m8 (291):
ABHD2, ACER3, ADAM10, ADAMTS5, ADCY6, ADD2, ADRA1B, AGRN, AKIRIN1, AKT3, AMMECR1, AP2M1, ARHGAP21, ARHGEF12, ARK2N, ARMC10, ARMCX2, ASB7, ASS1, ATL3, ATP1B3, ATP8B2, AZIN1, BAZ2A, BCL2,
BCL2L2, BMERB1, BRPF3, C15orf61, C19orf47, C1GALT1, C1orf52, C9orf85, CACNA2D2, CADM1, CASC3, CAST, CBL, CBX6, CBX7, CCDC178, CCDC28B, CCDC71, CDHR1, CDK9, CEMIP2, CHEK1, CORO1C, CR1, CSTF2,
CXCR5, CYP24A1, CYRIB, DDX3X, DDX42, DDX52, DENR, DESI2, DHX33, DIO1, DNAJC8, DPYSL2, DPYSL5, DR1, DUSP11, DUSP16, EFNA4-EFNA3, EHF, EIF1AD, EIF1AX, EIF4E, EIF4E3, EMC7, EMX1, ENAH,
EPC2, ERI2, ESS2, EYA4, F2RL1, FAM217B, FBXL5, FGB, FKBP14, FNDC5, FOCAD, FOSB, FZD5, FZR1, G6PC3, GABRE, GABRP, GDF11, GDF5-AS1, GDPD1, GLRA3, GNAI3, GPC4, GPN1, GPR173,
GPR180, GRWD1, GTPBP2, GTSF1, H3-3B, HECW2, HES5, HMGCR, HMOX2, HNRNPU, HOXA11, HOXA5, HOXD10, ID3, IL18BP, IL1RN, IL6ST, ING2, INIP, INO80D, INTS8, IPO7, IRF2BP2, KAT6A, KCNH1,
KCTD12, KCTD21, KDELR1, KDM3A, KDM7A, KIF23, KIF6, KLHL23, KPNA6, L1CAM, LCOR, LDB3, LGALSL, LIMD1, LINC02875, LMBR1, LPAR5, LPP, MAP1B, MAPK8, MARCHF9, MBD2, MBNL2, MECR, MED1,
MFSD6, MGAT4B, MINPP1, MPEG1, MREG, MRPS23, MXRA8, NEDD4L, NFIA, NKX3-1, NME1-NME2, NME2, NOTUM, NOVA2, NPAS4, NR4A1, NR4A3, NRP2, NUAK1, NUFIP2, NUP153, NWD2, OCLN, ONECUT3, OPHN1,
ORC4, OTC, OTUD4, PAK4, PANX1, PBX3, PCMTD2, PCYT1B, PDCD7, PDE1C, PDE8A, PEBP1, PGM3, PHF12, PHLPP2, PHOX2B, PIK3C2A, PIK3R3, PIN4, PIP4K2B, PJA2, PLPP3, POGZ, POU2F1, PPFIA4,
PPIL4, PPP6C, PRMT6, PRPS2, PRR3, PSPC1, PTGIS, RALGPS1, RBFOX1, RBM10, RBM18, RBM27, RERE, RIOK3, RPAP2, RRAGC, RSPO1, SAP30L, SAR1A, SDC4, SEMA4D, SENP2, SEPTIN3, SERPINB10, SERPINE1,
SESN3, SETD7, SFPQ, SH3BP5, SIK3, SKOR1, SLC12A5, SLC35H1, SLC4A4, SLCO2B1, SMAD5, SMARCA5, SMARCD1, SORD, SP7, SPATS2, SPEN, SPRING1, SRI, ST3GAL6, SUFU, SUPT16H, SYNGR1, SYT2, TCERG1,
THRA, TMEM106B, TMEM132B, TMEM168, TMEM170A, TMEM178B, TMEM201, TMX1, TOGARAM2, TPD52, TPK1, TPRG1, TRA2B, TRABD2B, TRIM44, TRPC7, TSPYL5, TUBD1, UBA2, UBQLN2, ULK2, UMODL1-AS1, UNC13A, USP37, USP6NL,
WDR26, WNT9A, XPO5, XYLT1, YOD1, ZBTB20, ZFHX4, ZKSCAN8, ZNF207, ZNF436, ZNF507, ZNF618, ZNF638, ZNF639, ZNF710, ZZZ3

Predicted targets whose best site is 8mer (101):
- AC011897.1
- ACVR1C (activin A receptor type 1C)
- ADAM17 (ADAM metallopeptidase domain 17)
- AFF3 (ALF transcription elongation factor 3)
- ANKRD12 (ankyrin repeat domain 12)
- ANKRD40 (ankyrin repeat domain 40)
- AP005482.1
- APBA2 (amyloid beta precursor protein binding family A member 2)
- ATP2B4 (ATPase plasma membrane Ca2+ transporting 4)
- AVL9 (AVL9 cell migration associated)
- CBX5 (chromobox 5)
- CCDC117 (coiled-coil domain containing 117)
- CDS2 (CDP-diacylglycerol synthase 2)
- CEP85 (centrosomal protein 85)
- CIP2A (cellular inhibitor of PP2A)
- COBLL1 (cordon-bleu WH2 repeat protein like 1)
- COLEC10 (collectin subfamily member 10)
- CPNE8 (copine 8)
- CREBRF (CREB3 regulatory factor)
- CREBZF (CREB/ATF bZIP transcription factor)
- CYB561A3 (cytochrome b561 family member A3)
- DCP2 (decapping mRNA 2)
- DENND5B (DENN domain containing 5B)
- DNM1 (dynamin 1)
- EGR2 (early growth response 2)
- EXOC5 (exocyst complex component 5)
- FANCM (FA complementation group M)
- FRMD8 (FERM domain containing 8)
- FUT9 (fucosyltransferase 9)
- GGNBP2 (gametogenetin binding protein 2)
- GPM6A (glycoprotein M6A)
- GPR63 (G protein-coupled receptor 63)
- GRAP2 (GRB2 related adaptor protein 2)
- HIPK3 (homeodomain interacting protein kinase 3)
- HMBOX1 (homeobox containing 1)
- IGF2R (insulin like growth factor 2 receptor)
- IGFBPL1 (insulin like growth factor binding protein like 1)
- ISM1 (isthmin 1)
- ITM2B (integral membrane protein 2B)
- KDM2A (lysine demethylase 2A)
- KLLN (killin, p53 regulated DNA replication inhibitor)
- LRRC58 (leucine rich repeat containing 58)
- LYPLA1 (lysophospholipase 1)
- MAF1 (MAF1 negative regulator of RNA polymerase III)
- MAFG (MAF bZIP transcription factor G)
- MARCHF5 (membrane associated ring-CH-type finger 5)
- MMS22L (MMS22 like, DNA repair protein)
- MTHFD1 (methylenetetrahydrofolate dehydrogenase, cyclohydrolase and formyltetrahydrofolate synthetase 1)
- MYO5A (myosin VA)
- NAP1L1 (nucleosome assembly protein 1 like 1)
- NCS1 (neuronal calcium sensor 1)
- NHEJ1 (non-homologous end joining factor 1)
- NT5C1A (5'-nucleotidase, cytosolic IA)
- OTUB2 (OTU deubiquitinase, ubiquitin aldehyde binding 2)
- PDCL (phosducin like)
- PHLPP1 (PH domain and leucine rich repeat protein phosphatase 1)
- PLAG1 (PLAG1 zinc finger)
- PRDX3 (peroxiredoxin 3)
- PSD2 (pleckstrin and Sec7 domain containing 2)
- PTX3 (pentraxin 3)
- PYGO1 (pygopus family PHD finger 1)
- QKI (QKI, KH domain containing RNA binding)
- QTRT2 (queuine tRNA-ribosyltransferase accessory subunit 2)
- RAD54L2 (RAD54 like 2)
- RASA2 (RAS p21 protein activator 2)
- RASGRF2 (Ras protein specific guanine nucleotide releasing factor 2)
- RBM33 (RNA binding motif protein 33)
- RELN (reelin)
- RNF11 (ring finger protein 11)
- RNF144B (ring finger protein 144B)
- RNF38 (ring finger protein 38)
- SEC14L5 (SEC14 like lipid binding 5)
- SH3KBP1 (SH3 domain containing kinase binding protein 1)
- SLC25A12 (solute carrier family 25 member 12)
- SMCHD1 (structural maintenance of chromosomes flexible hinge domain containing 1)
- SPPL3 (signal peptide peptidase like 3)
- SPRY3 (sprouty RTK signaling antagonist 3)
- STIMATE (STIM activating enhancer)
- SUCO (SUN domain containing ossification factor)
- TBC1D30 (TBC1 domain family member 30)
- TBL1XR1 (TBL1X/Y related 1)
- TMC7 (transmembrane channel like 7)
- TOR1AIP1 (torsin 1A interacting protein 1)
- TRIM9 (tripartite motif containing 9)
- TSN (translin)
- TTC3 (tetratricopeptide repeat domain 3)
- U2SURP (U2 snRNP associated SURP domain containing)
- UBN2 (ubinuclein 2)
- UNC119B (unc-119 lipid binding chaperone B)
- USP3 (ubiquitin specific peptidase 3)
- VGLL3 (vestigial like family member 3)
- VPS13B (vacuolar protein sorting 13 homolog B)
- VPS35 (VPS35 retromer complex component)
- ZBTB14 (zinc finger and BTB domain containing 14)
- ZBTB34 (zinc finger and BTB domain containing 34)
- ZDHHC20 (zDHHC palmitoyltransferase 20)
- ZNF174 (zinc finger protein 174)
- ZNF2 (zinc finger protein 2)
- ZNF225 (zinc finger protein 225)
- ZNF423 (zinc finger protein 423)
- ZWILCH (zwilch kinetochore protein)
